# H2818

Organism: Homo sapiens
Source: Harmonizome dataset COSMIC Cell Line Gene Mutation Profiles
Set type: cell line
Association: gene-cell line associations by mutation of gene in cell line
Measurement: gene mutation by data aggregation

cell line derived from -666 (Catalogue of Somatic Mutations In Cancer)

Genes (208):
ARID2, TSNAXIP1, HUNK, PREX2, IKZF4, PLA2G4C, BMP15, CDC27, ADAM30, SETD2, PPP1R21, LTBP2, ZNF197, TRPM5, ZNF831, DUSP16, TAGLN, MRPS14, NEXN, HEXD, SLC4A3, TNS3, SLC1A3, CWH43, TRPC6,
DNAH6, ZFYVE16, APAF1, TNN, KATNIP, MUC4, CCDC144A, TLN2, TTN, CCDC73, ZNF571, FDXR, NME6, TBC1D23, LRP1, LMOD2, ZNF112, EZH2, TNFRSF13B, MCTP1, BTBD8, PANK4, ITCH, CEACAM7, PCDHB12,
FAP, ATXN1, SBK2, SELP, CDC42BPB, SLC9A5, ZDHHC6, MST1R, CDK19, SLC2A3, SLC26A8, TBX15, PCLO, FANCI, OR5A1, BCL2L11, CEP250, PDE6B, PLXNB2, CNTROB, LRP5L, MLXIPL, KRT39, STX12, CGB1,
CELSR3, CARD8, CHIT1, LOXHD1, CEP120, DDX39B, DDX4, PLCB2, KCNT1, ZNF10, HASPIN, SARS2, HMGXB4, POLR2L, NOBOX, POM121, CARD10, MUC5B, ANKRD42, SIRT2, CACHD1, CHD8, OLAH, HEG1, TP53TG5,
LRRC40, CACNA2D4, ASB16, SDK1, NLGN4X, MUC17, CLUH, FBXO17, CUX2, MGAM, EPB41L4A, GOLGA8IP, KCNH1, PDE6A, FBN1, ST18, ABCC5, OR7G1, BRF1, FCRLA, TH, CBLL2, EVC2, DSCAML1, KMT2D,
ZNF616, ARHGEF10L, SIPA1L2, PI4KA, COL20A1, ZBBX, LARGE2, CIDEA, PIP, NSUN7, MFSD6L, TRIM37, ATP8B2, TMEM106C, EML3, PRPSAP1, FANCD2, NPBWR1, UGT2B28, MICB, TLE6, SLC8A3, MAP3K12, ZNF257, RBMXL3,
RIPOR3, VLDLR, REV1, AHNAK, INTS9, EPS8L2, ZNF493, CCL24, NPIPB15, SMARCE1, SEC16B, LIG1, IARS2, MAML3, SERPINB5, ANAPC5, ZNF320, PLD1, MYO3A, CLCC1, USP45, EFCAB8, LARP1B, LCT, CDAN1,
NBAS, HMMR, SKP2, FKBPL, TMEM82, PVR, UBL7, CPED1, RNPEPL1, TPO, SPTLC3, FAM170B, BLMH, AHCYL1, PTPRG, JAML, KRTAP5-1, IL6ST, SYTL2, REG3G, PGLYRP3, TP53, MUC5AC, CLASP1, CPA3,
WDR87, IGSF9B, LACTB, RCL1, LRRK2, RBBP6, CRHR1, MME
